tRNA 5-taurinomethyluridine synthase activity
Saccharomyces cerevisiae S288C, Gene Ontology annotations

Catalysis of the reaction: 5,10-methylenetetrahydrofolate + taurine + GTP + H2O + uridine34 in tRNA + A = 7,8-dihydrofolate + GDP + phosphate + 5-taurinomethyluridine34 in tRNA + H+ + AH2.

Identifier: GO:0160236
Parent terms: is a transferase activity; is a catalytic activity, acting on a tRNA
Aspect: molecular function
Evidence codes: IBA biological aspect of ancestor

Genes annotated directly (1):
- MTO1 (tRNA modification protein MTO1): contributes to, IBA
